Pathway: glutathione redox reactions I
Species: Saccharomyces cerevisiae
Database: YeastCyc, ConsensusPathDB

Genes (3):
GLR1, GPX1, GPX2
